# inositol phosphate metabolic process

Organism: Dictyostelium discoideum
Source: Gene Ontology annotations
Aspect: biological process
Evidence codes: IMP mutant phenotype

The chemical reactions and pathways involving inositol phosphate, 1,2,3,4,5,6-cyclohexanehexol, with one or more phosphate groups attached.

Genes annotated directly (1):
- I6KA (inositol phosphate kinase): acts upstream of or within, IMP PMID:24416420

Further genes annotated to more specific terms (8):
DDB_G0288351 DDB_G0283863 ITPK1 DDB_G0281737 DDB_G0288039 mipp1 DDB_G0271760 plc

Identifier: GO:0043647
Synonyms: inositol phosphate metabolism
Parent terms: is a organophosphate metabolic process; is a polyol metabolic process
Child terms with annotated genes: inositol trisphosphate metabolic process (3); inositol phosphate biosynthetic process (6); diphosphoinositol polyphosphate metabolic process (1); inositol phosphate catabolic process (1)
